Organism: Mus musculus
Source: Alliance of Genome Resources disease annotations
Evidence codes: TAS traceable author statement

Associated genes (1):
- Braf (B-Raf proto-oncogene, serine/threonine kinase): implicated, TAS (Braf<tm1Mmcm>) PMID:24638167

Disease: Langerhans-cell histiocytosis
A histiocytosis that is characterized by clonal proliferation of Langerhans cells.
Identifier: DOID:2571
Synonyms: generalized histiocytosis; Hand Schueller Christian Disease; Hand Schueller Christian Syndrome; Hand Schüller Christian Disease; Hand Schüller Christian Syndrome; Hashimoto-Pritzger Disease
Parent terms: is a interstitial lung disease; is a histiocytosis
